Organism: Homo sapiens
Source: ChEA3 tissue library, muscle
Content: genes co-expressed with the factor in samples of this tissue

Co-expressed genes (300):
POMK, ZNF460, BIRC6, ZNF417, DMXL1, NBAS, ERCC6L2, RBM15, CEP192, ZBED6, GDAP2, PPP6R3, VCPIP1, ZNF484, ZNF543, RELL1, ZNF451, RP11-176H8.1, KDM5A, AL109923.1, ZNF148, USP34, SENP5, BRWD1, MGA,
UBR5, ZNF772, ZNF644, ARFGEF1, MYO9A, NBEAL1, MLH3, FNIP1, ZNF510, ARHGAP5, CDK13, ARFGEF2, SETX, CHD9, GAPVD1, SBNO1, PIKFYVE, ALMS1, ZNF407, HELZ, ARHGEF12, VPS13C, GPATCH2L, RNF169, ZNF573,
INVS, ZFP30, ZFX, TULP4, RRP8, SPG11, ZNF81, ZNF790, USP32, APC, PHF3, ATAD2B, RLF, MAP3K2, ATM, ERBIN, RAPGEF6, OTULIN, MED13, WDFY3, CPLANE1, MKLN1, LRP6, TLK2, GAN,
DENND4C, WAPL, MAP3K4, RICTOR, RLIM, AL513412.1, CAMSAP2, TOR1AIP2, PHB1P12, FBXO38, RANBP2, APLF, PTAR1, ZNF264, WDR7, ANKRD17, AC003989.4, ZZZ3, AHCTF1, RP11-479F13.1, LTN1, BLTP3B, HMBOX1, ZNF808, ZNF638,
LIN7C, PIK3R4, CEP85L, KRT8P46, RELCH, TAOK1, CEP350, TRPM7, ZBTB11, DOP1A, ZNF236, LNPEP, USP9X, POLK, LRRC37A15P, THADA, ZBTB37, LONP2, SCAF8, TRIP12, RP11-491H9.3, BDP1, TCP11L2, ZSCAN20, LCOR,
KLHL11, NPAT, SPAG9, RP11-506H20.2, CEP97, ZBTB35, ATG2B, CHD6, AFG2A, CRYBG3, UBR1, ZNF782, RTTN, ZNF283, RAB3GAP2, DDX6, ZNF292, XRN1, RP11-430C7.2, TAS2R31, ANKRD36C, ANKRD36, NEK4, TNKS, RALGAPA1,
RP11-449H3.3, BLTP1, MDN1, ZNF398, FSBP, SLC35F5, MTRNR2L1, ASAH2B, HEATR5B, TMEM33, ZNF800, ATR, PHIP, FOCAD, BRAF, RAB11FIP1P1, ZNF227, CLOCK, SMU1, CHCHD4P5, INTS2, ZNF587B, RBM22P4, PRELID1P3, HOOK3,
TASOR2, SLC60A2, KDM4C, RP11-613M10.8, PCF11, TBL1XR1, RP11-445J14.1, LNPK, MTRNR2L8, HECTD1, RP11-508N12.3, RP11-274B21.1, CENPC, ZNF548, RP11-486G15.1, TRIP11, SKIC3, SMG1P5, HCFC2, CACUL1, MTR, MFAP3, RB1CC1, BMP2KL, CCNT1,
RP11-687F6.4, SACS, DST, ZMYM4, ADAM20, RO60, RALGAPA1P1, SNX13, AKAP9, POU5F1P5, VPS8, RP11-214J9.1, KCNRG, ITPR2, PLEKHM3, CDKAL1, LMBRD2, FOXN2, TAS2R50, MKRN5P, ATP7A, EIF4B, RGS9, NF1, LCORL,
DYRK1A, ZDBF2, KRT18P31, BAZ2B, MYCBP2, RP11-767L7.2, ICE1, SMAD4, MED13L, PCNX1, ZBTB20, SENP6, NUFIP2, CRNKL1, CEP295, ZNF17, ZNF160, PARD3, KANSL1L, TAF1, ZNF586, GIGYF2, FANCM, PCDHGB8P, SAMD8,
TAS2R30, ZNF234, SLC4A7, ZNF141, DENND4A, STAG1, ROCK2, MAP4K3, ZNF394, ATF2, PEX13, DUTP7, H2AC20, CREBRF, AC083875.2, PARGP1, FTH1P24, MON2, RP11-1070B7.3, PHC3, ZNF776, TOGARAM1, BNIP2, RP11-211A18.1, BARD1,
ITCH, RP11-17E4.1, GNRHR, MTRNR2L6, BMPR1A, BRD10, TTC21B, ZNF780B, ACOX1, RP11-337A23.5, AC121251.1, RP11-252A24.2, PCDHGB9P, AQR, ZNF44, NAA25, HERC1, ANKAR, RSU1P3, AC011406.2, CTB-20D2.1, RBM12B, ZNF557, NOL9, LRBA

Transcription factor: ZNF805 (zinc finger protein 805)
